Organism: Homo sapiens
Source: ChEA3 tissue library, heart
Content: genes co-expressed with the factor in samples of this tissue

Co-expressed genes (300):
SCG3, ENHO, BICDL2, COCH, OVOL1, CHST4, SLC44A3-AS1, TUBBP5, UPK1A, FOXD3, TJP3, SYNE4, ANKRD18CP, MANEAL, NRN1L, RP11-215P8.1, SHISA6, FTH1P16, MMP25, KCTD14, DNMT3L, RNF2P1, CALCB, RP11-465B22.3, GET1P1,
POLR1H, HSD11B2, TMEM191A, TMEM265, APOBEC3B, CTD-2574D22.6, RPL13P12, MAL2, LRRC37A11P, GCSHP5, BMS1, FLVCR2, GPN1, EMG1, GFER, FAM86B3P, RCL1, CHRNA5, OIP5, DGCR5, PHKG2, OR2A20P, GPR55, KCNE5, CD99P1,
HAUS5, MACC1, KCNE3, A2ML1, BEAN1, NOL12, CR1L, FAM86C1P, MAPK8IP1, BPHL, RP11-434D12.1, PDXDC1, GFOD3P, DNAAF4, TPBGL, RPL23AP65, MRPS2, SLC6A17, FABP7, FAM86B1, PFN1P10, ATP2C2, EEF2KMT, OVOS2P, RP11-515E23.1,
PRIM2, PRSS21, ATG9B, RP11-274B21.12, RBFA, TM4SF19, VSIG10, ABHD11, FAM86EP, UGT2B11, ATP6V0D2, Z97634.3, AP000304.12, HNRNPCP2, RCAN3, MSH5-SAPCD1, ZDHHC4, AC005752.10, PIGBOS1, PCBP2, CDK3, SH3BP1, SUV39H1, CPO, CCDC175,
KDM4D, ASRGL1, RP3-461F17.3, STPG4, APOBEC3A, SERGEF, ANOS2P, RP11-467J12.4, PCBP2P1, NUS1P2, RFPL3S, BRI3BP, RPS15P5, CDIPTOSP, RP11-574K11.31, PCED1B, TPTEP1, IQANK1, SRARP, SMIM10L2A, PGA4, CD48, HLA-J, ALDH3A1, ALPP,
RP11-177B4.1, STRIP1, EXOC3L2, KIZ, RP11-551L14.8, PAX9, HNRNPA1P7, ERLEC1P1, RIOX1, SRP54-AS1, ACKR5, ZNF883, MT1H, PTMAP4, HNRNPCP3, ZC3H10, AC016582.2, DPYS, RP11-1221G12.2, SYNJ2BP-COX16, TAT, SCGB1A1, RPL13AP6, RP11-6L6.2, TEX21P,
KDM8, AC000095.12, RP11-472I20.5, RP3-370M22.8, RP11-64C12.3, CSAG2, ANKRD20A11P, ADAD2, LY6D, RP11-211N8.3, AGAP10P, MUC5B, ALDH3B2, OR7E14P, HSPD1P6, PKD1L3, RP11-475I24.9, F11, NBEAP1, SFTA3, UGT1A6, TMEM61, RNASE3, CH17-478G19.2, GRPR,
RP5-937E21.8, RBBP4P2, RP11-84A14.6, SIGLEC22P, RP11-403P17.5, MT1DP, FAM25A, RP11-204M4.2, RNASE2, GBGT1, IL36RN, RP1-302G2.5, SLC37A4, XXBAC-BPG32J3.20, PRSS51, TRGV2, CTD-2285G11.1, RP11-403I13.4, TSGA13, RNF186, VPS11, POLDIP2, OR6U2P, RPL23AP74, PPP1R2P1,
BMS1P21, CYP27B1, C20orf204, RP11-131M6.1, GCSHP3, KRT13, FAM238A, CASP8AP2, DRC11L, ULK4P1, SAA2-SAA4, RP11-343C2.9, IQSEC3, XX-FW81066F1.2, DMBT1, HSFY2, CH17-385C13.2, KRT6A, DEFB109B, HSD17B6, RP11-213G2.1, RPL23AP34, SNX18P26, CXorf49, CXorf49B,
ACSM5P1, ACSM4, AC144568.4, KRT6B, SLC25A24P1, CDR1, RP11-506K19.1, GPR79P, ST13P15, DPPA2P4, CTC-295J13.3, HCG22, RP11-262H14.11, AP005242.1, RP11-1036E20.7, RFPL1, KRT6C, GLUD1P2, TMEM238L, ALX3, ENPP7P4, RP11-123K3.4, RP11-403I13.9, SAA4, SCAMP1,
BP-2171C21.2, TRGV1, PFN1P3, SPDYE18, RP11-464D20.2, MUC22, LRCOL1, XXBAC-BPG181B23.6, RP4-803A2.2, OFD1P6Y, RP11-69H7.2, PARP4P3, NCOR1P1, CALHM6, ANKRD18DP, FAM3D, FKBP4, AP000347.4, RP11-346J10.2, AGAP13P, OR2A1, CCDC179, AKR1C8, RP11-343C2.7, FAM187B2P,
LILRA3, HOXB7, RP3-511B24.5, NPM1P23, OR5BK1P, KRTAP5-11, RP3-454G6.2, RBM8B, NR2E3, PDZK1P1, RP11-407P15.1, SRD5A2, ATG101, CATSPERZ, TRDC, FAM86FP, KCNE2, ZNF705A, DEFB109D, SERHL2, TGFBR3L, BMS1P12, AC018735.1, FAM91A3P, PPP1R2P10

Transcription factor: VENTX (VENT homeobox)
